JUN (Jun proto-oncogene, AP-1 transcription factor subunit)
Homo sapiens, ChEA3 tissue library, colon

Content: genes co-expressed with the factor in samples of this tissue

Co-expressed genes (300):
FOS, IER2, EGR1, DUSP1, JUNB, PPP1R15A, NR4A1, FOSB, JUND, RHOB, ATF3, HSPA1A, CD69, OTUD1, PER1, HSPA1B, CSRNP1, IER5, DNAJB1, KLF4, C11orf96, CH507-42P11.8, KLF6, ZFP36, CITED2,
SOCS3, DUSP2, NFKBIA, TSC22D3, SLC25A25, DLL1, BTG2, KLF2, NFKBIZ, PLK3, H1-10, PLEKHG2, ZFP36L2, UBC, CLDN5, MYLIP, DEPP1, SIK1, GADD45B, NPIPB3, TSPYL2, SFRP2, RPL31P47, GARIN4, LTBP4,
RGS1, RP11-779O18.2, SRSF7, HSPA6, TULP2, APOLD1, MAN2C1, ZC3H12A, DUSP8, CLK1, TAMALIN, CFD, ZNF703, BAG3, MIDN, SPRY1, YPEL5, GAS6, TCIM, DPPA5P4, RASD1, GOLGA8A, SRSF5, RRAD, RP11-231C14.4,
RGCC, ID4, MAPK8IP3, PTGDS, SNRNP70, BTG1, TNFAIP3, TMEM100, CCN1, ADM, HERPUD1, DDIT3, ADAMTS1, THBD, FBLN1, NXF1, SOD3, AKAP17A, CXCL2, NCOA7, MCL1, MTMR9LP, RHOT2, AEBP1, DNAJA4,
HEXIM1, HSPA1L, FBXL14, TMEM259, CXCL12, TNS2, AQP1, CEBPD, CYYR1, RP11-475C16.1, BRD2, KRT24, NPIPA1, PLVAP, NPIPB5, TUBGCP6, TAF1C, COL14A1, QTRT1, PNRC1, NOP53, CLASRP, FAM193B, CBX4, ZFP36L1,
REXO1, H6PD, ELF3, D2HGDH, PHF1, RSPO3, RUSF1, PIM1, HSF4, MAFB, ADRA2B, SIN3B, EML3, CCNL2, CRACR2B, AC234582.2, CROCC, MAMDC4, KLF11, FBRS, KLF9, PCED1A, MGP, ENGASE, ZFAND5,
PPP1R15B, TLE1, C2CD4B, NOD1, SOCS1, CCN5, PNKP, HSPB1, MAP1LC3B, LCN10, TLE2, ACAP3, JMJD7-PLA2G4B, SGSM2, ARHGEF10L, PRIMA1, MYADM, ARRDC3, HIP1R, ZMIZ2, CDK11A, CCDC88B, MIB2, PIM3, SAFB2,
MRNIP, EGFL8, RP11-349G13.2, YJU2B, PKD1P6, HTRA3, DDX39A, ABR, PER2, EGR3, HSPH1, PI16, FCSK, TPSAB1, NISCH, MAP3K6, NRARP, KDM2A, TSC2, GADD45A, H3-3B, STK11, DDIT4, NR1H2, SLIT3,
VEGFD, HBEGF, RCAN2, TNXB, GOLGA8B, SLC38A10, MATN2, TSPOAP1, TTLL3, KIFC2, FBLN2, JDP2, MMRN2, PAN2, STING1, NFIL3, PLA2G6, IRF3, ERN1, RALGDS, SERTAD1, FAM107A, RBM6, COL18A1, PILRB,
ATF4, RXRB, LZTR1, ACKR1, CEBPA, MPZ, TBC1D27P, SOX17, MLLT6, TRPM4, HDAC10, PHLDB1, GIGYF1, COQ8A, RAPGEF3, COL6A2, GADD45G, GABBR1, CFAP410, KMT2B, SPPL2B, RERGL, RPS2P5, DCN, ZFAND2A,
COL5A3, TBC1D17, BICRA, IGFBP4, MAN2A2, IQCN, CXCR4, SNED1, FHIP2B, HSPA7, TPSB2, AC255361.1, CFH, PNP, SRSF4, KAT2A, PLEKHG1, ARHGEF40, C1S, RASL11A, ADCY4, GTPBP6, MAP3K11, FLT1, NEIL1,
FLOT1, GGA1, PFKL, SRF, ADAMTSL4, MKNK2, ARID5A, NOTCH4, SERPINF1, CLDN3, MAP3K8, HOXA5, SPARCL1, FLYWCH1, CCDC9, OSR2, NPR1, NOTCH1, A2M, POFUT2, SPATA2, LGI4, PTGER4, REPIN1, WNK2
